maintenance of translational fidelity
Canis lupus familiaris, Gene Ontology annotations

Suppression of the occurrence of translational errors, such as codon-anticodon mis-paring, during the process of translation of a protein using an mRNA template.

Identifier: GO:1990145
Parent terms: is a macromolecule biosynthetic process; part of translation
Aspect: biological process
Evidence codes: IBA biological aspect of ancestor

Genes annotated directly (2):
- CDKAL1 (CDK5 regulatory subunit associated protein 1 like 1): involved in, IBA
- RPS12 (ribosomal protein S12): involved in, IBA
